alcoholic hepatitis
Homo sapiens, Alliance of Genome Resources disease annotations

INFLAMMATION of the LIVER due to ALCOHOL ABUSE. It is characterized by NECROSIS of HEPATOCYTES, infiltration by NEUTROPHILS, and deposit of MALLORY BODIES. Depending on its severity, the inflammatory lesion may be reversible or progress to LIVER CIRRHOSIS.

Identifier: DOID:12351
Synonyms: acute alcoholic hepatitis; acute alcoholic liver disease; chronic alcoholic hepatitis
Parent terms: is a alcohol-associated liver disease; is a hepatitis
Evidence codes: IDA direct assay; IEA electronic annotation; IEP expression pattern

Associated genes (33):
- ABCB11 (ATP binding cassette subfamily B member 11): marker via orthology, IEA based on Abcb11 (Rno)
- AGT (angiotensinogen): marker, IEP PMID:17258719
- AHR (aryl hydrocarbon receptor): marker, IEP PMID:34082111
- AKT1 (AKT serine/threonine kinase 1): marker, IEP PMID:28089901
- ALB (albumin): marker, IEP PMID:29369844
- APP (amyloid beta precursor protein): marker via orthology, IEA based on App (Rno)
- CCL2 (C-C motif chemokine ligand 2): marker, IEP PMID:24429361; IEP PMID:10446112
- CCL3 (C-C motif chemokine ligand 3): marker, IEP PMID:10446112
- CCL5 (C-C motif chemokine ligand 5): marker via orthology, IEA based on Ccl5 (Rno)
- COL1A1 (collagen type I alpha 1 chain): marker, IEP PMID:1670041
- CPT1A (carnitine palmitoyltransferase 1A): marker via orthology, IEA based on Cpt1a (Rno)
- CYP7A1 (cytochrome P450 family 7 subfamily A member 1): marker via orthology, IEA based on Cyp7a1 (Rno)
- DDR1 (discoidin domain receptor tyrosine kinase 1): marker, IEP PMID:33173221
- FAS (Fas cell surface death receptor): marker via orthology, IEA based on Fas (Rno)
- FGF19 (fibroblast growth factor 19): marker via orthology, IEA based on Fgf19 (Rno)
- ICAM1 (intercellular adhesion molecule 1): marker, IEP PMID:1347281
- IL13 (interleukin 13): marker via orthology, IEA based on Il13 (Rno)
- IL18 (interleukin 18): marker, IEP PMID:15566508
- IL6 (interleukin 6): marker via orthology, IEA based on Il6 (Rno)
- LRP1 (LDL receptor related protein 1): marker via orthology, IEA based on Lrp1 (Rno)
- NFKB1 (nuclear factor kappa B subunit 1): marker via orthology, IEA based on Nfkb1 (Rno)
- NFKBIA (NFKB inhibitor alpha): marker via orthology, IEA based on Nfkbia (Rno)
- NLRP3 (NLR family pyrin domain containing 3): marker via orthology, IEA based on Nlrp3 (Rno)
- NQO1 (NAD(P)H quinone dehydrogenase 1): marker, IEP PMID:34082111
- NR0B2 (nuclear receptor subfamily 0 group B member 2): marker via orthology, IEA based on Nr0b2 (Rno)
- NR1H4 (nuclear receptor subfamily 1 group H member 4): marker via orthology, IEA based on Nr1h4 (Rno)
- PPARA (peroxisome proliferator activated receptor alpha): marker via orthology, IEA based on Ppara (Rno)
- SELL (selectin L): marker via orthology, IEA based on Sell (Rno) | marker, IEP PMID:10782906
- SLC10A1 (solute carrier family 10 member 1): marker via orthology, IEA based on Slc10a1 (Rno)
- SREBF1 (sterol regulatory element binding transcription factor 1): marker via orthology, IEA based on Srebf1 (Rno)
- TLR4 (toll like receptor 4): marker via orthology, IEA based on Tlr4 (Rno)
- TNF (tumor necrosis factor): marker via orthology, IEA based on Tnf (Rno)
- VWF (von Willebrand factor): marker, IEP PMID:25715487; IEP PMID:31077821; IEP PMID:33954832 | implicated, IDA PMID:33470708
